# Igm Monoclonal Gammopathy Of Uncertain Significance

Organism: Homo sapiens
Source: Harmonizome dataset DisGeNET Gene-Disease Associations
Set type: disease
Association: gene-disease associations curated from genetic association studies
Measurement: genetic association by data aggregation from genome-wide association and other genetic association studies

Genes (11):
- PIK3CG (phosphatidylinositol-4,5-bisphosphate 3-kinase catalytic subunit gamma)
- SDC1 (syndecan 1)
- PIK3CA (phosphatidylinositol-4,5-bisphosphate 3-kinase catalytic subunit alpha)
- CCL3 (C-C motif chemokine ligand 3)
- PIK3CD (phosphatidylinositol-4,5-bisphosphate 3-kinase catalytic subunit delta)
- CD19 (CD19 molecule)
- MYD88 (MYD88 innate immune signal transduction adaptor)
- AICDA (activation induced cytidine deaminase)
- MTOR (mechanistic target of rapamycin kinase)
- CXCR4 (C-X-C motif chemokine receptor 4)
- PIK3CB (phosphatidylinositol-4,5-bisphosphate 3-kinase catalytic subunit beta)

Link: https://www.disgenet.org/browser/0/1/0/C0563312
